# vasculitis

Organism: Homo sapiens
Source: Alliance of Genome Resources disease annotations
Evidence codes: IAGP association of genotype and phenotype; IDA direct assay; IEA electronic annotation; IEP expression pattern; IMP mutant phenotype

A vascular disease that is characterized by inflammation of the blood vessels.

Associated genes (13):
- AICDA (activation induced cytidine deaminase): marker, IEP PMID:26219420
- CAST (calpastatin): implicated, IDA PMID:12367559
- CCL2 (C-C motif chemokine ligand 2): implicated, IAGP PMID:11844145 | implicated via orthology, IEA based on Ccl2 (Rno)
- CSF3 (colony stimulating factor 3): implicated, IDA PMID:23087180
- HCK (HCK proto-oncogene, Src family tyrosine kinase): implicated, IAGP
- IL10 (interleukin 10): marker, IEP PMID:16504995
- IL18 (interleukin 18): implicated via orthology, IEA based on Il18 (Rno)
- LYN (LYN proto-oncogene, Src family tyrosine kinase): implicated, IAGP
- MPO (myeloperoxidase): implicated, IMP PMID:21071471
- NOS3 (nitric oxide synthase 3): implicated, IAGP PMID:14583572
- SERPINA3 (serpin family A member 3): implicated, IAGP PMID:12685871
- TBK1 (TANK binding kinase 1): implicated, IAGP
- TSLP (thymic stromal lymphopoietin): marker, IEP PMID:25889007

Further genes annotated to more specific terms (109):
- ABCB1 (ATP binding cassette subfamily B member 1)
- ACE (angiotensin I converting enzyme)
- ADA2 (adenosine deaminase 2)
- ADIPOQ (adiponectin, C1Q and collagen domain containing)
- AGER (advanced glycosylation end-product specific receptor)
- AGT (angiotensinogen)
- BTNL2 (butyrophilin like 2)
- CAT (catalase)
- CCL26 (C-C motif chemokine ligand 26)
- CCR2 (C-C motif chemokine receptor 2)
- CCR3 (C-C motif chemokine receptor 3)
- CCR5 (C-C motif chemokine receptor 5)
- CD36 (CD36 molecule (CD36 blood group))
- CD40 (CD40 molecule)
- CD40LG (CD40 ligand)
- CD86 (CD86 molecule)
- CFB (complement factor B)
- CHI3L1 (chitinase 3 like 1)
- CLU (clusterin)
- CPB2 (carboxypeptidase B2)
- CRHR1 (corticotropin releasing hormone receptor 1)
- CRP (C-reactive protein)
- CSF2 (colony stimulating factor 2)
- CTLA4 (cytotoxic T-lymphocyte associated protein 4)
- CX3CL1 (C-X3-C motif chemokine ligand 1)
- CX3CR1 (C-X3-C motif chemokine receptor 1)
- CYP1A1 (cytochrome P450 family 1 subfamily A member 1)
- DHCR7 (7-dehydrocholesterol reductase)
- DLL1 (delta like canonical Notch ligand 1)
- DSCAML1 (DS cell adhesion molecule like 1)
- EDN1 (endothelin 1)
- ELN (elastin)
- FAS (Fas cell surface death receptor)
- FCAR (Fc alpha receptor)
- FCGR2A (Fc gamma receptor IIa)
- FCGR3A (Fc gamma receptor IIIa)
- FGF2 (fibroblast growth factor 2)
- FLT1 (fms related receptor tyrosine kinase 1)
- FUT2 (fucosyltransferase 2 (H blood group))
- GDNF (glial cell derived neurotrophic factor)
- GFRA1 (GDNF family receptor alpha 1)
- HLA-A (major histocompatibility complex, class I, A)
- HLA-B (major histocompatibility complex, class I, B)
- HLA-DQA1 (major histocompatibility complex, class II, DQ alpha 1)
- HLA-DQB1 (major histocompatibility complex, class II, DQ beta 1)
- HLA-DRB1 (major histocompatibility complex, class II, DR beta 1)
- HMGB1 (high mobility group box 1)
- HMOX1 (heme oxygenase 1)
- HP (haptoglobin)
- HSPA1A (heat shock protein family A (Hsp70) member 1A)
- HSPA1L (heat shock protein family A (Hsp70) member 1 like)
- ICAM1 (intercellular adhesion molecule 1)
- IFNG (interferon gamma)
- IGF1 (insulin like growth factor 1)
- IKBKG (inhibitor of nuclear factor kappa B kinase regulatory subunit gamma)
- IL17A (interleukin 17A)
- IL1B (interleukin 1 beta)
- IL1RN (interleukin 1 receptor antagonist)
- IL2 (interleukin 2)
- IL21R (interleukin 21 receptor)
- IL23R (interleukin 23 receptor)
- IL27 (interleukin 27)
- IL4 (interleukin 4)
- IL5 (interleukin 5)
- IL6 (interleukin 6)
- IRF8 (interferon regulatory factor 8)
- ITGA2 (integrin subunit alpha 2)
- ITGAM (integrin subunit alpha M)
- JAG1 (jagged canonical Notch ligand 1)
- KNG1 (kininogen 1)
- LINC02210-CRHR1 (LINC02210-CRHR1 readthrough)
- MBL2 (mannose binding lectin 2)
- MEFV (MEFV innate immunity regulator, pyrin)
- MFGE8 (milk fat globule EGF and factor V/VIII domain containing)
- MIR155 (microRNA 155)
- MIR223 (microRNA 223)
- MLX (MAX dimerization protein MLX)
- MMP2 (matrix metallopeptidase 2)
- MMP3 (matrix metallopeptidase 3)
- MMP9 (matrix metallopeptidase 9)
- NAT2 (N-acetyltransferase 2)
- NOD2 (nucleotide binding oligomerization domain containing 2)
- NPPB (natriuretic peptide B)
- PLAT (plasminogen activator, tissue type)
- PON1 (paraoxonase 1)
- PROZ (protein Z, vitamin K dependent plasma glycoprotein)
- PTPN22 (protein tyrosine phosphatase non-receptor type 22)
- SELP (selectin P)
- SERPINE1 (serpin family E member 1)
- SLC11A1 (solute carrier family 11 member 1)
- SOD1 (superoxide dismutase 1)
- STAT3 (signal transducer and activator of transcription 3)
- STAT4 (signal transducer and activator of transcription 4)
- TGFB1 (transforming growth factor beta 1)
- TGFBI (transforming growth factor beta induced)
- THBD (thrombomodulin)
- TIMP1 (TIMP metallopeptidase inhibitor 1)
- TLR2 (toll like receptor 2)
- TLR3 (toll like receptor 3)
- TLR4 (toll like receptor 4)
- TNF (tumor necrosis factor)
- TNFRSF1A (TNF receptor superfamily member 1A)
- UCN (urocortin)
- VCAM1 (vascular cell adhesion molecule 1)
- VDR (vitamin D receptor)
- VEGFA (vascular endothelial growth factor A)
- VIM (vimentin)
- VTN (vitronectin)
- VWF (von Willebrand factor)

Identifier: DOID:865
Synonyms: Angiitides; Angiitis; Vasculitides
Parent terms: is a vascular disease
Child terms with annotated genes: Cogan syndrome (2); retinal vasculitis (6); thromboangiitis obliterans (8); Behcet's disease (62); Kawasaki disease (24); central nervous system vasculitis (22); phlebitis (2); Arteritis (33); Systemic Vasculitis (20); hypersensitivity vasculitis (15)
